# Pygo2

Organism: Mus musculus
Source: miEAA, miRTarBase mature

microRNAs (2):
mmu-miR-362-5p, mmu-miR-301b-3p
